MONO-MAC-6
Homo sapiens, Harmonizome dataset COSMIC Cell Line Gene CNV Profiles

Human acute monocytic leukemia cell line; established from the peripheral blood of a 64-year-old man with relapsed acute monocytic leukemia (AML FAB M5) in 1985 following myeloid metaplasia. Sister cell line of MONO-MAC-1. (BRENDA Tissue and Enzyme Source Ontology, BTO_0002333)

Set type: cell line
Association: gene-cell line associations by copy number variation of gene across cell lines
Measurement: copy number variation by microarray

High copy number (24):
SHISA2, LNX2, GSX1, POMP, RNF6, CDK8, POLR1D, RPL21, PAN3-AS1, USP12, RASL11A, FLT3, MTIF3, GPR12, GTF3A, SNORD102, SNORA27, CDX2, ATP8A2, PDX1, ATP5F1EP2, WASF3, FLT1, PAN3

Low copy number (5):
- LINC00290 (long independently transcribed non-coding RNA 290)
- LINC00462 (long independently transcribed non-coding RNA 462)
- CYSLTR2 (cysteinyl leukotriene receptor 2)
- RCBTB2 (RCC1 and BTB domain containing protein 2)
- RB1 (RB transcriptional corepressor 1)
